Organism: Homo sapiens
Source: Gene Ontology annotations
Aspect: biological process
Evidence codes: IDA direct assay; IEA electronic annotation; ISS sequence or structural similarity

Genes annotated directly (2):
- SNCA (synuclein alpha): involved in, IDA PMID:11850416
- THBS1 (thrombospondin 1): involved in, IDA PMID:6777381

Genes annotated directly: involved in, IEA (11):
SLC34A1, KCNIP3, MDM2, KCNC2, CCND1, BMP6, FGF23, RYR2, ENTPD6, ABCC6, CNGA3

Shown not to apply (1):
- D2HGDH (D-2-hydroxyglutarate dehydrogenase): involved in, ISS PMID:15070399

Further genes annotated to more specific terms (6):
- ANK3 (ankyrin 3)
- FBP1 (fructose-bisphosphatase 1)
- KCNA1 (potassium voltage-gated channel subfamily A member 1)
- RYR3 (ryanodine receptor 3)
- SLC41A1 (solute carrier family 41 member 1)
- SLFN14 (schlafen family member 14)

GO term: response to magnesium ion
Any process that results in a change in state or activity of a cell or an organism (in terms of movement, secretion, enzyme production, gene expression, etc.) as a result of a magnesium ion stimulus.
Identifier: GO:0032026
Parent terms: is a response to metal ion
Child terms with annotated genes: cellular response to magnesium ion (6)
